# PMC4637303-oncotarget-06-19528-s004.xlsx-g1s Down txt-ogfod1KD Upregulated Genes

Organism: Homo sapiens
Source: Enrichr library Rummagene signatures
Set type: gene sets mined from supplementary tables of open-access papers
Resource: https://rummagene.com/

Labelled down (402):
ABCC3, IFIT3, GFPT2, KIF3C, PPT2, AKR1C2, ISG15, RIOK3, DDI2, COL17A1, VRK3, KLRC2, SPAG9, CTSL, IFITM1, RASAL2, CCL20, BLOC1S4, PAFAH1B2, KDM3A, SCO2, FRMD8P1, ANGPTL4, GOLGA7B, ELF1,
RILPL1, ABTB1, ATOSB, INO80B, TIMP1, CLDN1, TRAF3, IL1B, ANGPTL2, TNFAIP3, HOXD1, MEF2A, FBXL20, RNF44, ZNHIT1, SPRY2, SCD, STARD10, MIMS1, CD276, RND3, CCL3, PLCD3, N4BP2L2, TNFRSF10C,
FRMD8, TM4SF19, TMEM150A, AVL9, DNER, MTMR11, NAMPT, LRFN3, C1QTNF1, IFI27L2, G0S2, TSC22D1, AKR1C3, HERC6, ATP6V0A1, ERRFI1, PHC3, PLCG2, GRINA, IGFBP6, PIP5K1C, FCGBP, KYNU, FAM89B, ULK1,
DPH3, CHD2, LAMA5, ANKRD40, EGLN1, NECAP2, NEU1, HIVEP1, UBR3, NTN4, PMP22, S100A13, SLC22A4, UBALD1, VASN, UBR2, RESF1, GBP1, ELK4, YIPF4, RRAGD, CCL3L3, APH1B, ARID3B, FAM91A1,
GSN, H2AC8, OASL, DNAJB2, TMEM170A, STX7, RALGPS2, CMTM3, H2AC18, PHLDA1, DHDH, GLS, SGK1, DYNLRB1, ITGB4, KLHL36, DUSP16, MXD4, DDA1, VAT1, CALCOCO1, SLC38A2, TAB3, LIPG, BRAF,
RBMS2, TMEM132A, ARFGEF2, BMF, IFITM2, CTSV, SLC38A9, RALGAPB, STX11, DYNC2LI1, KLHL21, AHNAK, CCDC50, AKIRIN1, IFITM3, UBR1, PRSS3P2, DPH3P1, TMEM158, TMEM217B, ZNF358, ATF2, ITGA2, METRNL, TLCD5,
HBB, DEXI, KHNYN, DUSP1, CLIP2, MMP3, LARP6, ASS1, CYP1B1, VHL, FEM1B, ZC3HAV1, DUSP5, WFDC3, MEGF6, SPRY4, PRSS2, PRSS3, BCDIN3D, BHLHE40, EPOR, SEC14L1, LDAF1, XKR8, MAP1LC3A,
SLITRK4, CSGALNACT2, JUND, TRAPPC6B, SENP5, PNKD, JARID2, VEGFA, ANKRD46, NDRG1, DSE, RSPH3, H2BC5, DDR1, H2AC20, TIMP2, PFKFB4, SAMD4A, CAPRIN2, TRIB1, CEBPB, SOS1, DNAAF3, PCMTD2, RNF217,
RNF149, BCKDHA, NCF2, MED19, BROX, MMP1, SLC31A2, LAMC2, SMIM14, RAB31, PYHIN1, TSPAN31, PGAP6, IFIT1, TICAM1, TRAF1, PRSS1, DDX60, SERTAD1, FOXO4, GABARAPL3, NR2C2, HFE, ABITRAM, TOM1,
ZBTB34, S100A16, CLDN7, DNAJC5, FHIP2A, EGR1, ZBTB42, FOXQ1, EBI3, CEBPD, REPS2, PAX8, ISG20, ARHGAP12, ZMIZ2, HBD, ZPR1, PTGS2, ANKRD10, ATG2A, KLF9, HMGA2, UBTD2, LY96, RBMS1,
ADAP1, NR2F6, TLE3, IFIT1B, GPSM1, TAGLN2, COL6A1, TMED4, CTXN1, SIRT4, ITGA5, CSF2, NINJ1, TRIM8, AKR1C4, EEA1, CFB, CSNK1D, SPNS2, SCG5, HBP1, TNFRSF10B, AHNAK2, H2AC4, LGALS3,
ATXN3, RHOB, BIRC3, RELB, PLA2G4C, ALDOC, GLMP, VRK2, PLEK2, HIPK3, STX3, IDS, SC5D, CREBRF, SCG2, H2AC19, TNFRSF10A, DNAL1, ARID3A, GBP3, WHR1, OSBPL8, WDR33, SERPINE2, IFIT2,
FSCN1, MPZL1, KLF6, DYRK2, WDR45, WBP2, TIPARP, JUP, GBP2, IFI27, CHMP1B, OCEL1, OPN3, IFI27L1, MEF2D, MAPK1, ARIH1, LHFPL4, AHR, CYTH1, KLF4, CCL18, CPXM1, MT1X, STING1,
TMC6, MUC1, UBE2H, PPP2R5B, IFIH1, TM7SF2, KLRC4, SDHAF2, S100A3, NACC2, JMY, PLEKHB2, SLC25A37, RNF103, SOD2, CPOX, SLC4A7, IL24, CAST, H2BC13, ELMOD2, LONRF3, MAD1L1, CLCN7, MCL1,
GSK3B, VEGFC, STX4, MT2A, IRAK2, RNF19B, ZSCAN29, BSDC1, ZNF143, TST, PMAIP1, CCL3L1, IFI44, ABCA1, GJB2, TFPI2, TRIM33, PTPN21, BMAL1, TPRG1L, TMEM217, RALGDS, CYSTM1, USP36, AKR1C1,
HINT3, RHBDF1, PANX1, P4HA2, MAP3K7CL, IL1A, B3GALNT2, MNDA, TNFRSF10D, GOLGB1, YPEL3, PSEN2, PCNX1, ZSWIM4, ACOX2, ASB13, KCTD5, IL7R, CSF1, AKAP12, DDRGK1, PTGES, VAMP4, SFR1, GABARAPL1,
TCP11L2, ST7L

Study: PMC4637303
